# Diamond Blackfan anaemia

Organism: Homo sapiens
Source: PanelApp Australia gene panels (green: diagnostic grade; amber: borderline; red: low evidence)

This panel was developed and is maintained by VCGS. Diamond-Blackfan anemia (DBA) is an inherited red blood cell aplasia that usually presents in the first year of life. Main features are: -normochromic macrocytic anemia, reticulocytopenia, and nearly absent erythroid progenitors in the bone marrow -growth retardation -craniofacial, upper limb, heart, and urinary system congenital malformations. Increased mean corpuscular volume, elevated erythrocyte adenosine deaminase activity, and persistence of hemoglobin F are typical; however, there is significant variability. DBA is caused by variants in the large and small ribosomal protein genes. Deletions are common, and may not be reported as part of some NGS assays. Please also refer to the Bone Marrow Failure, Chromosome Breakage Disorders, and Bleeding and Platelet disorders panels if a broader differential diagnosis is being considered.

Genes on the panel (29):
- GATA1 (GATA binding protein 1): green, (x-linked; Diamond-Blackfan anemia (MONDO:0015253))
- HEATR3 (HEAT repeat containing 3): green, (biallelic; Diamond-Blackfan anaemia 21, MIM# 620072)
- RPL11 (ribosomal protein L11): green, (monoallelic; Diamond-Blackfan anemia 7, MIM# 612562; MONDO:0012938) PMID:19061985
- RPL15 (ribosomal protein L15): green, (monoallelic; Diamond-Blackfan anemia 12, MIM# 615550) PMID:23812780 PMID:29599205
- RPL17 (ribosomal protein L17): green, (monoallelic; Diamond-Blackfan anaemia 22, MIM# 621262) PMID:39088281
- RPL18 (ribosomal protein L18): amber, (monoallelic; Diamond-Blackfan anaemia 18, MIM#	618310) PMID:28280134 PMID:32075953
- RPL26 (ribosomal protein L26): green, (monoallelic; Diamond-Blackfan anemia 11, MIM# 614900) PMID:22431104
- RPL27 (ribosomal protein L27): amber, (monoallelic; Diamond-Blackfan anaemia 16, MIM# 617408) PMID:25424902 PMID:38988374
- RPL31 (ribosomal protein L31): amber, (monoallelic; Diamond Blackfan anaemia) PMID:25042156 PMID:25424902
- RPL35 (ribosomal protein L35): red, (monoallelic; Diamond-Blackfan anemia 19, MIM#	618312) PMID:28280134
- RPL35A (ribosomal protein L35a): green, (monoallelic; Diamond-Blackfan anemia 5, MIM# 612528) PMID:18535205 PMID:32241839
- RPL36 (ribosomal protein L36): amber, (monoallelic; Osteosarcoma, soft tissue sarcomas; Diamond Blackfan Anemia) PMID:28297620 PMID:19061985
- RPL4 (ribosomal protein L4): red, (monoallelic; Diamond Blackfan anaemia, MONDO:0015253, RPL4-related) PMID:30213830
- RPL5 (ribosomal protein L5): green, (monoallelic; Diamond-Blackfan anemia 6, MIM# 612561; MONDO:0012937) PMID:19061985
- RPL8 (ribosomal protein L8): amber, (monoallelic; Diamond-Blackfan anemia MONDO:0015253) PMID:25424902 PMID:34961992
- RPL9 (ribosomal protein L9): amber, (monoallelic; Diamond Blackfan anaemia) PMID:29114930 PMID:20116044
- RPS10 (ribosomal protein S10): green, (monoallelic; Diamond-Blackfan anemia 9, MIM# 613308) PMID:20116044 PMID:23718193
- RPS15 (ribosomal protein S15): red, (monoallelic; Diamond-Blackfan anaemia, MONDO:0015253, RPS15-related) PMID:19061985
- RPS15A (ribosomal protein S15a): red, (monoallelic; Diamond-Blackfan anemia 20, MIM#	618313) PMID:27909223
- RPS17 (ribosomal protein S17): green, (monoallelic; Diamond-Blackfan anemia 4, MIM# 612527) PMID:17647292 PMID:19061985
- RPS19 (ribosomal protein S19): green, (monoallelic; Diamond-Blackfan anemia 1, MIM# 105650; MONDO:0007110) PMID:9988267 PMID:10590074
- RPS20 (ribosomal protein S20): amber, (monoallelic; Diamond Blackfan anaemia) PMID:32790018
- RPS24 (ribosomal protein S24): green, (monoallelic; Diamond-blackfan anemia 3, MIM# 610629; MONDO:0012529) PMID:17186470 PMID:23812780
- RPS26 (ribosomal protein S26): green, (monoallelic; Diamond-Blackfan anemia 10, MIM# 613309; MONDO:0013217) PMID:20116044 PMID:23812780
- RPS27 (ribosomal protein S27): red, (monoallelic; Diamond-Blackfan anemia 17, MIM# 617409) PMID:25424902
- RPS28 (ribosomal protein S28): green, (monoallelic; Diamond Blackfan anaemia 15 with mandibulofacial dysostosis, MIM# 606164) PMID:24942156 PMID:40135709
- RPS29 (ribosomal protein S29): amber, (monoallelic; Diamond-Blackfan anemia 13, MIM# 615909) PMID:24829207
- RPS7 (ribosomal protein S7): green, (monoallelic; Diamond-Blackfan anemia 8, MIM# 612563; MONDO:0012939) PMID:19061985 PMID:23718193
- TSR2 (TSR2 ribosome maturation factor): red, (x-linked; Diamond-Blackfan anemia 14 with mandibulofacial dysostosis, MIM# 300946) PMID:24942156

Parent terms: is a Haematological disorders
